Organism: Homo sapiens
Source: miEAA, miRTarBase mature

microRNAs (52):
hsa-miR-1249-5p hsa-miR-1273h-5p hsa-miR-1321 hsa-miR-149-3p hsa-miR-30b-3p hsa-miR-30c-1-3p hsa-miR-30c-2-3p hsa-miR-3122 hsa-miR-3126-5p hsa-miR-338-3p hsa-miR-3689a-3p hsa-miR-3689b-3p hsa-miR-3689c hsa-miR-3689d hsa-miR-3913-5p hsa-miR-4270 hsa-miR-4310 hsa-miR-4441 hsa-miR-450a-1-3p hsa-miR-4640-5p hsa-miR-4726-5p hsa-miR-4728-5p hsa-miR-4739 hsa-miR-4750-5p hsa-miR-4756-5p
hsa-miR-4785 hsa-miR-6089 hsa-miR-6134 hsa-miR-6499-5p hsa-miR-6508-3p hsa-miR-6513-5p hsa-miR-6515-5p hsa-miR-6754-5p hsa-miR-6779-5p hsa-miR-6780a-5p hsa-miR-6785-5p hsa-miR-6788-5p hsa-miR-6797-5p hsa-miR-6799-5p hsa-miR-6851-5p hsa-miR-6875-5p hsa-miR-6880-5p hsa-miR-6883-5p hsa-miR-7106-5p hsa-miR-7113-5p hsa-miR-7157-5p hsa-miR-765 hsa-miR-7845-5p hsa-miR-7847-3p hsa-miR-7977
hsa-miR-887-5p hsa-miR-939-3p

microRNA set: UPK3BL1
